Organism: Saccharomyces cerevisiae S288C
Source: Gene Ontology annotations
Aspect: molecular function
Evidence codes: IBA biological aspect of ancestor; IDA direct assay; IEA electronic annotation

Genes annotated directly (1):
- GDI1 (Gdi1p): enables, IDA PMID:8157010; IEA; IBA

GO term: Rab GDP-dissociation inhibitor activity
Prevents the dissociation of GDP from the small GTPase Rab, thereby preventing GTP from binding.
Identifier: GO:0005093
Parent terms: is a GDP-dissociation inhibitor activity
